DDX28
Homo sapiens, Enrichr library BioPlex 2017

Set type: proteins that physically interact with the named protein or belong to its complex
Resource: http://bioplex.hms.harvard.edu/

Genes (13):
FASTKD2, MALSU1, MCAT, METAP2, MRPL4, MTERF3, NGRN, PTCD1, RPUSD4, TRUB2, UBR5, YARS2, ZNRD2
